Organism: Homo sapiens
Source: miEAA, KEGG mature

microRNAs (723):
hsa-let-7a-2-3p hsa-let-7a-5p hsa-let-7b-5p hsa-let-7c-5p hsa-let-7d-5p hsa-let-7e-5p hsa-let-7f-5p hsa-let-7g-3p hsa-let-7g-5p hsa-let-7i-5p hsa-miR-1-3p hsa-miR-100-5p hsa-miR-101-3p hsa-miR-101-5p hsa-miR-103a-3p hsa-miR-105-5p hsa-miR-106a-3p hsa-miR-106a-5p hsa-miR-106b-5p hsa-miR-107 hsa-miR-10a-5p hsa-miR-10b-5p hsa-miR-1200 hsa-miR-1207-3p hsa-miR-122-5p
hsa-miR-1224-3p hsa-miR-1226-3p hsa-miR-1227-3p hsa-miR-1229-3p hsa-miR-1229-5p hsa-miR-122b-5p hsa-miR-1234-3p hsa-miR-1237-5p hsa-miR-124-3p hsa-miR-1244 hsa-miR-1247-3p hsa-miR-1249-5p hsa-miR-1252-5p hsa-miR-125a-3p hsa-miR-125a-5p hsa-miR-125b-5p hsa-miR-1260b hsa-miR-1266-5p hsa-miR-127-5p hsa-miR-1270 hsa-miR-1271-3p hsa-miR-1273c hsa-miR-1273h-5p hsa-miR-128-3p hsa-miR-1285-3p
hsa-miR-1286 hsa-miR-1287-5p hsa-miR-1289 hsa-miR-1292-3p hsa-miR-1294 hsa-miR-1295a hsa-miR-1301-3p hsa-miR-1303 hsa-miR-130b-3p hsa-miR-130b-5p hsa-miR-132-5p hsa-miR-1321 hsa-miR-1322 hsa-miR-1324 hsa-miR-134-3p hsa-miR-136-5p hsa-miR-137-3p hsa-miR-140-3p hsa-miR-142-3p hsa-miR-142-5p hsa-miR-143-3p hsa-miR-144-3p hsa-miR-146a-5p hsa-miR-146b-5p hsa-miR-1470
hsa-miR-148b-3p hsa-miR-149-3p hsa-miR-149-5p hsa-miR-150-5p hsa-miR-155-5p hsa-miR-15a-5p hsa-miR-15b-5p hsa-miR-16-5p hsa-miR-17-5p hsa-miR-181a-2-3p hsa-miR-181d-3p hsa-miR-1827 hsa-miR-183-5p hsa-miR-185-5p hsa-miR-186-3p hsa-miR-186-5p hsa-miR-18a-3p hsa-miR-18a-5p hsa-miR-18b-3p hsa-miR-18b-5p hsa-miR-1910-3p hsa-miR-1910-5p hsa-miR-1914-5p hsa-miR-192-5p hsa-miR-193a-3p
hsa-miR-193b-3p hsa-miR-194-3p hsa-miR-194-5p hsa-miR-195-5p hsa-miR-196a-3p hsa-miR-196a-5p hsa-miR-196b-5p hsa-miR-197-3p hsa-miR-197-5p hsa-miR-1976 hsa-miR-199a-3p hsa-miR-199b-3p hsa-miR-19a-3p hsa-miR-19b-3p hsa-miR-202-3p hsa-miR-203a-3p hsa-miR-204-5p hsa-miR-206 hsa-miR-20a-5p hsa-miR-20b-5p hsa-miR-21-5p hsa-miR-211-5p hsa-miR-2113 hsa-miR-2114-5p hsa-miR-214-3p
hsa-miR-214-5p hsa-miR-215-5p hsa-miR-218-5p hsa-miR-219a-2-3p hsa-miR-219b-3p hsa-miR-221-3p hsa-miR-221-5p hsa-miR-222-5p hsa-miR-223-5p hsa-miR-2276-3p hsa-miR-2276-5p hsa-miR-23a-5p hsa-miR-23b-5p hsa-miR-24-3p hsa-miR-2467-3p hsa-miR-25-3p hsa-miR-25-5p hsa-miR-26a-1-3p hsa-miR-26a-2-3p hsa-miR-26a-5p hsa-miR-26b-5p hsa-miR-27a-3p hsa-miR-27a-5p hsa-miR-27b-3p hsa-miR-28-5p
hsa-miR-2861 hsa-miR-297 hsa-miR-298 hsa-miR-29a-3p hsa-miR-29b-3p hsa-miR-29c-3p hsa-miR-301a-3p hsa-miR-302a-3p hsa-miR-302b-3p hsa-miR-302c-3p hsa-miR-302d-3p hsa-miR-302e hsa-miR-302f hsa-miR-3064-3p hsa-miR-3064-5p hsa-miR-3074-5p hsa-miR-30a-3p hsa-miR-30a-5p hsa-miR-30b-3p hsa-miR-30b-5p hsa-miR-30c-1-3p hsa-miR-30c-2-3p hsa-miR-30c-5p hsa-miR-30d-3p hsa-miR-30d-5p
hsa-miR-30e-3p hsa-miR-30e-5p hsa-miR-31-3p hsa-miR-3116 hsa-miR-3124-3p hsa-miR-3125 hsa-miR-3126-5p hsa-miR-3127-3p hsa-miR-3129-5p hsa-miR-3132 hsa-miR-3135b hsa-miR-3139 hsa-miR-3140-5p hsa-miR-3148 hsa-miR-3154 hsa-miR-3155a hsa-miR-3155b hsa-miR-3156-5p hsa-miR-3157-3p hsa-miR-3159 hsa-miR-3160-3p hsa-miR-3169 hsa-miR-3171 hsa-miR-3176 hsa-miR-3177-5p
hsa-miR-3180 hsa-miR-3180-3p hsa-miR-3184-5p hsa-miR-3187-5p hsa-miR-3190-3p hsa-miR-3195 hsa-miR-3196 hsa-miR-32-3p hsa-miR-32-5p hsa-miR-3200-3p hsa-miR-3200-5p hsa-miR-320a-3p hsa-miR-323a-5p hsa-miR-323b-5p hsa-miR-324-5p hsa-miR-326 hsa-miR-329-5p hsa-miR-331-3p hsa-miR-335-3p hsa-miR-335-5p hsa-miR-33a-3p hsa-miR-33b-3p hsa-miR-342-3p hsa-miR-342-5p hsa-miR-346
hsa-miR-34a-5p hsa-miR-3529-5p hsa-miR-3609 hsa-miR-361-5p hsa-miR-3611 hsa-miR-3612 hsa-miR-3613-3p hsa-miR-3616-5p hsa-miR-3617-3p hsa-miR-3619-5p hsa-miR-363-3p hsa-miR-3649 hsa-miR-365a-5p hsa-miR-3662 hsa-miR-3663-5p hsa-miR-3664-3p hsa-miR-3665 hsa-miR-3667-3p hsa-miR-367-3p hsa-miR-3675-5p hsa-miR-3679-3p hsa-miR-3688-5p hsa-miR-3689a-3p hsa-miR-3689b-3p hsa-miR-3689c
hsa-miR-3689d hsa-miR-370-3p hsa-miR-371a-5p hsa-miR-371b-5p hsa-miR-372-3p hsa-miR-372-5p hsa-miR-373-3p hsa-miR-373-5p hsa-miR-374a-3p hsa-miR-374b-5p hsa-miR-375-3p hsa-miR-377-5p hsa-miR-378a-3p hsa-miR-378a-5p hsa-miR-378b hsa-miR-378c hsa-miR-378d hsa-miR-378e hsa-miR-378f hsa-miR-378h hsa-miR-378i hsa-miR-378j hsa-miR-379-5p hsa-miR-381-5p hsa-miR-3916
hsa-miR-3921 hsa-miR-3922-3p hsa-miR-3924 hsa-miR-3927-3p hsa-miR-3929 hsa-miR-3934-5p hsa-miR-3938 hsa-miR-3944-5p hsa-miR-3974 hsa-miR-3978 hsa-miR-410-5p hsa-miR-422a hsa-miR-423-3p hsa-miR-423-5p hsa-miR-424-3p hsa-miR-424-5p hsa-miR-425-5p hsa-miR-4251 hsa-miR-4252 hsa-miR-4257 hsa-miR-4265 hsa-miR-4267 hsa-miR-4279 hsa-miR-4284 hsa-miR-4291
hsa-miR-4292 hsa-miR-4296 hsa-miR-4306 hsa-miR-4316 hsa-miR-4322 hsa-miR-4324 hsa-miR-4328 hsa-miR-433-3p hsa-miR-433-5p hsa-miR-4421 hsa-miR-4422 hsa-miR-4426 hsa-miR-4433a-3p hsa-miR-4433b-3p hsa-miR-4438 hsa-miR-4454 hsa-miR-4455 hsa-miR-4456 hsa-miR-4458 hsa-miR-4463 hsa-miR-4474-3p hsa-miR-4475 hsa-miR-4477b hsa-miR-4478 hsa-miR-4484
hsa-miR-4485-5p hsa-miR-4486 hsa-miR-4487 hsa-miR-4488 hsa-miR-4491 hsa-miR-4494 hsa-miR-4500 hsa-miR-4503 hsa-miR-450b-5p hsa-miR-4510 hsa-miR-4515 hsa-miR-4518 hsa-miR-4520-5p hsa-miR-4522 hsa-miR-4524a-3p hsa-miR-4531 hsa-miR-4533 hsa-miR-4534 hsa-miR-4537 hsa-miR-455-3p hsa-miR-455-5p hsa-miR-4638-3p hsa-miR-4639-3p hsa-miR-4644 hsa-miR-4647
hsa-miR-4649-3p hsa-miR-4649-5p hsa-miR-4651 hsa-miR-4653-5p hsa-miR-4657 hsa-miR-4662b hsa-miR-4663 hsa-miR-4664-5p hsa-miR-4668-3p hsa-miR-4672 hsa-miR-4680-3p hsa-miR-4682 hsa-miR-4683 hsa-miR-4691-3p hsa-miR-4693-3p hsa-miR-4694-3p hsa-miR-4695-5p hsa-miR-4697-5p hsa-miR-4699-5p hsa-miR-4700-3p hsa-miR-4703-3p hsa-miR-4707-3p hsa-miR-4708-5p hsa-miR-4709-5p hsa-miR-4710
hsa-miR-4712-3p hsa-miR-4715-3p hsa-miR-4719 hsa-miR-4722-3p hsa-miR-4722-5p hsa-miR-4724-5p hsa-miR-4725-5p hsa-miR-4728-5p hsa-miR-4729 hsa-miR-4732-3p hsa-miR-4735-3p hsa-miR-4736 hsa-miR-4737 hsa-miR-4738-3p hsa-miR-4739 hsa-miR-4740-3p hsa-miR-4742-3p hsa-miR-4742-5p hsa-miR-4752 hsa-miR-4753-3p hsa-miR-4755-3p hsa-miR-4755-5p hsa-miR-4756-5p hsa-miR-4758-3p hsa-miR-4763-5p
hsa-miR-4768-3p hsa-miR-4768-5p hsa-miR-4770 hsa-miR-4771 hsa-miR-4772-3p hsa-miR-4775 hsa-miR-4778-5p hsa-miR-4779 hsa-miR-4786-5p hsa-miR-4793-3p hsa-miR-4793-5p hsa-miR-4794 hsa-miR-4795-5p hsa-miR-4796-3p hsa-miR-4799-5p hsa-miR-4802-5p hsa-miR-484 hsa-miR-485-5p hsa-miR-486-3p hsa-miR-490-3p hsa-miR-494-3p hsa-miR-494-5p hsa-miR-497-3p hsa-miR-497-5p hsa-miR-498-5p
hsa-miR-499a-3p hsa-miR-499b-3p hsa-miR-499b-5p hsa-miR-5006-3p hsa-miR-5006-5p hsa-miR-5008-5p hsa-miR-500a-3p hsa-miR-5010-3p hsa-miR-504-3p hsa-miR-505-5p hsa-miR-508-5p hsa-miR-5088-3p hsa-miR-5089-5p hsa-miR-5092 hsa-miR-510-5p hsa-miR-511-3p hsa-miR-511-5p hsa-miR-512-3p hsa-miR-512-5p hsa-miR-513b-3p hsa-miR-515-3p hsa-miR-5189-5p hsa-miR-518a-5p hsa-miR-5192 hsa-miR-519a-3p
hsa-miR-519b-3p hsa-miR-519c-3p hsa-miR-519d-3p hsa-miR-519e-3p hsa-miR-520a-3p hsa-miR-520b-3p hsa-miR-520c-3p hsa-miR-520d-3p hsa-miR-520d-5p hsa-miR-520e-3p hsa-miR-520g-3p hsa-miR-520h hsa-miR-523-3p hsa-miR-524-5p hsa-miR-526b-3p hsa-miR-527 hsa-miR-539-5p hsa-miR-541-3p hsa-miR-544b hsa-miR-548a-3p hsa-miR-548ad-3p hsa-miR-548ah-5p hsa-miR-548an hsa-miR-548ar-3p hsa-miR-548at-5p
hsa-miR-548aw hsa-miR-548az-3p hsa-miR-548az-5p hsa-miR-548e-3p hsa-miR-548f-3p hsa-miR-548n hsa-miR-548t-5p hsa-miR-550a-3-5p hsa-miR-550a-5p hsa-miR-550b-2-5p hsa-miR-552-3p hsa-miR-5571-5p hsa-miR-558 hsa-miR-5588-3p hsa-miR-5589-5p hsa-miR-5590-3p hsa-miR-561-3p hsa-miR-567 hsa-miR-5681b hsa-miR-5682 hsa-miR-5690 hsa-miR-5692a hsa-miR-5694 hsa-miR-5696 hsa-miR-5699-3p
hsa-miR-573 hsa-miR-574-5p hsa-miR-580-3p hsa-miR-582-3p hsa-miR-582-5p hsa-miR-583 hsa-miR-589-5p hsa-miR-590-3p hsa-miR-593-5p hsa-miR-595 hsa-miR-6075 hsa-miR-6079 hsa-miR-608 hsa-miR-6081 hsa-miR-6083 hsa-miR-6086 hsa-miR-6088 hsa-miR-6089 hsa-miR-609 hsa-miR-610 hsa-miR-612 hsa-miR-6127 hsa-miR-6129 hsa-miR-613 hsa-miR-6130
hsa-miR-6131 hsa-miR-6133 hsa-miR-615-3p hsa-miR-616-3p hsa-miR-616-5p hsa-miR-6165 hsa-miR-619-5p hsa-miR-620 hsa-miR-621 hsa-miR-623 hsa-miR-624-5p hsa-miR-628-5p hsa-miR-633 hsa-miR-637 hsa-miR-644a hsa-miR-646 hsa-miR-648 hsa-miR-6499-3p hsa-miR-650 hsa-miR-6502-3p hsa-miR-6503-3p hsa-miR-6504-3p hsa-miR-6504-5p hsa-miR-6506-5p hsa-miR-651-3p
hsa-miR-6511a-5p hsa-miR-6512-3p hsa-miR-6513-3p hsa-miR-6514-3p hsa-miR-6514-5p hsa-miR-6515-3p hsa-miR-6516-5p hsa-miR-654-3p hsa-miR-654-5p hsa-miR-655-5p hsa-miR-658 hsa-miR-660-3p hsa-miR-661 hsa-miR-664a-5p hsa-miR-665 hsa-miR-671-5p hsa-miR-6716-3p hsa-miR-6720-5p hsa-miR-6727-3p hsa-miR-6729-3p hsa-miR-6729-5p hsa-miR-6734-3p hsa-miR-6737-5p hsa-miR-6746-3p hsa-miR-6746-5p
hsa-miR-6747-3p hsa-miR-6747-5p hsa-miR-675-3p hsa-miR-6752-3p hsa-miR-6756-3p hsa-miR-6758-5p hsa-miR-6768-3p hsa-miR-6768-5p hsa-miR-6769a-5p hsa-miR-6769b-5p hsa-miR-6771-5p hsa-miR-6772-5p hsa-miR-6776-5p hsa-miR-6777-3p hsa-miR-6778-3p hsa-miR-6779-5p hsa-miR-6780a-5p hsa-miR-6785-5p hsa-miR-6787-3p hsa-miR-6788-5p hsa-miR-6790-3p hsa-miR-6791-3p hsa-miR-6791-5p hsa-miR-6792-5p hsa-miR-6795-3p
hsa-miR-6797-5p hsa-miR-6799-5p hsa-miR-6800-3p hsa-miR-6802-5p hsa-miR-6804-3p hsa-miR-6804-5p hsa-miR-6807-5p hsa-miR-6808-5p hsa-miR-6809-3p hsa-miR-6811-3p hsa-miR-6812-5p hsa-miR-6815-5p hsa-miR-6816-5p hsa-miR-6817-3p hsa-miR-6819-3p hsa-miR-6819-5p hsa-miR-6820-5p hsa-miR-6821-3p hsa-miR-6826-3p hsa-miR-6828-5p hsa-miR-6829-3p hsa-miR-6830-3p hsa-miR-6831-5p hsa-miR-6832-3p hsa-miR-6833-3p
hsa-miR-6833-5p hsa-miR-6835-3p hsa-miR-6836-3p hsa-miR-6838-3p hsa-miR-6838-5p hsa-miR-6839-5p hsa-miR-6840-3p hsa-miR-6840-5p hsa-miR-6843-3p hsa-miR-6844 hsa-miR-6846-5p hsa-miR-6848-3p hsa-miR-6848-5p hsa-miR-6849-3p hsa-miR-6850-3p hsa-miR-6851-5p hsa-miR-6852-5p hsa-miR-6856-5p hsa-miR-6859-5p hsa-miR-6860 hsa-miR-6863 hsa-miR-6865-3p hsa-miR-6865-5p hsa-miR-6869-5p hsa-miR-6871-3p
hsa-miR-6872-3p hsa-miR-6873-3p hsa-miR-6873-5p hsa-miR-6875-5p hsa-miR-6877-3p hsa-miR-6883-5p hsa-miR-6884-5p hsa-miR-6886-3p hsa-miR-6887-3p hsa-miR-6888-5p hsa-miR-6889-3p hsa-miR-6892-5p hsa-miR-6893-3p hsa-miR-6893-5p hsa-miR-6894-3p hsa-miR-7-5p hsa-miR-708-5p hsa-miR-7106-5p hsa-miR-7107-5p hsa-miR-7110-3p hsa-miR-7114-5p hsa-miR-7151-3p hsa-miR-7152-5p hsa-miR-7153-5p hsa-miR-7155-5p
hsa-miR-7160-5p hsa-miR-7161-3p hsa-miR-7162-3p hsa-miR-744-5p hsa-miR-761 hsa-miR-764 hsa-miR-766-3p hsa-miR-767-5p hsa-miR-769-3p hsa-miR-7703 hsa-miR-7843-3p hsa-miR-7845-5p hsa-miR-7851-3p hsa-miR-7852-3p hsa-miR-7853-5p hsa-miR-7855-5p hsa-miR-7856-5p hsa-miR-7977 hsa-miR-8060 hsa-miR-8064 hsa-miR-8068 hsa-miR-8073 hsa-miR-8081 hsa-miR-8082 hsa-miR-8485
hsa-miR-873-5p hsa-miR-874-3p hsa-miR-874-5p hsa-miR-876-3p hsa-miR-877-3p hsa-miR-887-5p hsa-miR-890 hsa-miR-891a-3p hsa-miR-891b hsa-miR-9-5p hsa-miR-922 hsa-miR-92a-2-5p hsa-miR-92a-3p hsa-miR-92b-3p hsa-miR-93-5p hsa-miR-936 hsa-miR-938 hsa-miR-939-3p hsa-miR-940 hsa-miR-943 hsa-miR-944 hsa-miR-98-5p hsa-miR-99a-5p

microRNA set: Pyrimidine metabolism
